Organism: Xenopus laevis
Source: Gene Ontology annotations
Aspect: cellular component
Further genes annotated only to more specific terms: 378
Evidence codes: EXP inferred from experiment; IC inferred by curator; IDA direct assay; IEA electronic annotation; IMP mutant phenotype; IPI physical interaction; ISO sequence orthology; ISS sequence or structural similarity; TAS traceable author statement

Genes annotated directly (26):
- acvr2a.L (activin A receptor type 2A L homeolog): is active in, ISS | located in, IEA
- aplnr.L (apelin receptor L homeolog): located in, IDA PMID:17412318; IEA
- aplnr.S (apelin receptor S homeolog): located in, IDA PMID:17412318; IEA
- arf6.2.S (ADP ribosylation factor 6 S homeolog): is active in, ISS | located in, IEA
- c-answer.L (cold-blooded animal-specific wound epithelium receptor-binding protein L homeolog): located in, EXP PMID:31644900; IMP PMID:31644900
- cxcr4.L (C-X-C motif chemokine receptor 4 L homeolog): located in, IC PMID:11859124; ISS; IEA
- dvl2.L (dishevelled segment polarity protein 2 L homeolog): located in, IDA PMID:10698942; IDA PMID:10811222; IDA PMID:11970895; IDA PMID:16362052; 3 more
- elapor2.L (endosome-lysosome associated apoptosis and autophagy regulator family member 2 L homeolog): located in, IDA PMID:21177533; IEA
- epor.L (erythropoietin receptor L homeolog): located in, IDA PMID:16091591; IEA
- fzd4.S (frizzled class receptor 4 S homeolog): located in, ISS; IEA; ISO PMID:11044615
- fzd7.L (frizzled class receptor 7 L homeolog): located in, TAS; IEA
- grin1.L (glutamate ionotropic receptor NMDA type subunit 1 L homeolog): located in, IDA PMID:16214956; IDA PMID:25008524; IDA PMID:26912815; IDA PMID:27135925; 3 more
- grin2a.L (glutamate receptor, ionotropic, N-methyl D-aspartate 2A L homeolog): located in, IDA PMID:28232581; ISS; IEA
- htr7l.S (5-hydroxytryptamine (serotonin) receptor 7, adenylate cyclase-coupled like S homeolog): is active in, ISS | located in, IEA
- igf1r.S (insulin like growth factor 1 receptor S homeolog): located in, IC PMID:1847619; IEA
- insr.L (insulin receptor L homeolog): located in, TAS PMID:2859121; IDA PMID:7595277; IEA
- mak.L (male germ cell associated kinase L homeolog): located in, IDA PMID:16790480
- p2ry11.L (purinergic receptor P2Y, G-protein coupled, 11 L homeolog): located in, IC PMID:17977530; IEA
- prkca.L (protein kinase C, alpha L homeolog): located in, TAS; ISS; IEA
- trpc1.L (transient receptor potential cation channel, subfamily C, member 1 L homeolog): located in, TAS; IEA
- unc93a.2.L (unc-93 homolog A gene 2 L homeolog): is active in, ISS
- vangl2.L (VANGL planar cell polarity protein 2 L homeolog): located in, IDA PMID:11780127; IDA PMID:12941693; IEA
- vxn.L (vexin L homeolog): located in, IDA PMID:29518376; IEA
- wdpcp.L (WD repeat containing planar cell polarity effector L homeolog): colocalizes with, IDA PMID:20671153 | located in, IEA
- wdr1.L (WD repeat domain 1 L homeolog): located in, IDA PMID:10212149; IEA
- wnt11b.L (wingless-type MMTV integration site family, member 11B L homeolog): located in, IPI with fzd7.L PMID:10862746

Genes annotated directly: located in, IEA (2206):
abca5.L, abca5.S, abca8.L, abcb1.L, abcb11.2.S, abcb6.L, abcc1.L, abcc2.L, abcc3.L, abcc6.L, abcg1.L, abcg2.L, abhd17b.L, abhd17b.S, abhd2.S, abhd6.L, abhd6.S, acap2.L, ace2.L, ace2.S, ache.L, ache.S, ackr3.L, ackr3.S, ackr4.L,
ackr5.L, ackr5.S, acsbg1.L, acvr1b.L, acvr1b.S, acvr2a.S, ada.S, adam11.L, adam11.S, adam22.L, adcy1.L, adcy3.L, adcy4.L, adcy5.S, adcy6.L, adcy6.S, adcy7.L, adcy8.L, adcy8.S, adcyap1r1.S, add1.L, add1.S, add2.L, add2.S, add3.L,
add3.S, adgra2.L, adgra2.S, adgrb2.L, adgrf1.L, adgrf1.S, adgrl1.L, adgrl2.L, adgrl2.S, adgrl4.L, adgrl4.S, adora1.L, adora1.S, adora2a.L, adora2a.S, adora2b.L, adora2b.S, adora3.3.L, adra1a.L, adra1a.S, adra1b.S, adra1d.L, adra1d.S, adra2a.L, adra2a.S,
adra2b.L, adra2b.S, adra2c.L, adrb1.L, adrb2.L, adrb2.S, agrn.S, agtr2.L, aifm2.S, aktip.L, aktip.S, alcam.L, alcam.S, alkal2.L, alkal2.S, alpi.2.L, alpi.L, alpl.L, alpl.S, ambp.L, amer1.L, amer1.S, amer2.L, amer3.L, amigo1.S,
amn.L, ankrd13a.L, ankrd13a.S, ankrd13b.L, ankrd13b.S, ano1.L, ano1.S, ano4.L, ano5.L, ano5.S, ano6.L, ano9.L, anpep.L, anpep.S, antxr2.S, anxa13.L, anxa13.S, ap2a1.L, ap2a2.L, ap2m1.L, ap2s1.L, apbb1ip.L, apbb1ip.S, apc.L, apc.S,
apc2.L, apcdd1.S, apcdd1l.S, app.L, app.S, appl2.L, aqp3.L, aqp3.S, aqp7.L, aqp7.S, aqp9.L, aqp9.S, arhgap10.L, arhgap10.S, arhgap32.L, arhgap35.L, arhgap35.S, arhgap5.L, arhgef25.L, arhgef25.S, arhgef28.L, arl4a.L, arl4a.S, arl4c.L, arl4c.S,
arl6ip5.L, arl6ip5.S, arrb1.S, arrdc3.L, arrdc3.S, asah2.L, asic1.L, asic1.S, asic2.L, asic2.S, asic4.L, asic4.S, atp11a.L, atp11a.S, atp11c.L, atp11c.S, atp12a.L, atp12a.S, atp1a1.S, atp1a2.L, atp1a2.S, atp1a3.L, atp1a3.S, atp1b1.L, atp1b1.S,
atp1b2.L, atp1b2.S, atp1b3.L, atp1b3.S, atp2b1.S, atp2b2.L, atp2b2.S, atp2b3.S, atp2b4.S, atp4a.S, atp8a1.L, atp8a1.S, avpr1a.L, avpr1a.S, avpr1b.S, avpr2.L, avpr2.S, axin1.L, axin1.S, axl.S, bace1.L, bace1.S, baiap2.L, baiap2l1.L, baiap2l1.S,
bcan.S, bdkrb2.L, bdkrb2.S, best1.L, best2.L, best2.S, best3.L, best4.L, bfsp1.L, bmpr1a.L, bmpr1a.S, bmpr1b.L, bmpr1b.S, bmpr2.S, boc.L, brf1.S, brs3.L, brs3.S, bsg.L, bsg.S, btc.L, btc.S, c1qbp.L, c1qbp.S, c5ar1.L,
c5ar1.S, ca4.2.L, ca4.S, cabp7.L, cabp7.S, cacna1i.L, cacnb1.S, cacng4.L, cacng4.S, cacng5.L, cacng6.L, cacng7.L, cacng7.S, cacng8.L, cacng8.S, cadm3.S, calcr.L, calcr.S, calcrl.L, caln1.S, cap1.L, cap1.S, cap2.L, cap2.S, capn1.L,
capn11.L, capn11.S, capn2.L, capn2.S, capns2.L, capns2.S, caprin2.L, carmil1.L, cask.L, cask.S, casp1.L, casp1.S, casp10.L, casp10.S, casp8.L, casr.S, cat1.L, cat2.S, cav1.L, cav1.S, cav2.L, cav2.S, cav3.2.L, cav3.2.S, cav3.L,
cbl.L, cbl.S, cckar.L, cckar.S, cckbr.L, cckbr.S, ccr2.L, ccr3.L, ccr7.L, ccr7.S, cd151.L, cd151.S, cd247.L, cd247.S, cd274.L, cd36.L, cd36.S, cd3e.L, cd3e.S, cd40lg.L, cd44.L, cd44.S, cd63.L, cd63.S, cd86.S,
cd8a.L, cd9.S, cd99l2.L, cd99l2.S, cdc42.L, cdc42.S, cdc42se1.L, cdc42se1.S, cdc42se2l.L, cdh1.L, cdh1.S, cdh11.L, cdh11.S, cdh12.L, cdh12.S, cdh13.L, cdh15.L, cdh15.S, cdh16.L, cdh17.L, cdh18.S, cdh19.S, cdh2.S, cdh20.L, cdh20.S,
cdh22.L, cdh24.L, cdh26.L, cdh26.S, cdh3.L, cdh3.S, cdh4.L, cdh4.S, cdh5.L, cdh5.S, cdh6.L, cdh6.S, cdh7.L, cdh7.S, cdh8.L, cdh9.S, cdhr1.L, cdhr1.S, cdhr4.L, cdk14.S, cdk15.L, cdk5.L, cdk5r1.L, cdk5r1.S, cdk5r1l.L,
cdk5r1l.S, cdk5r2.L, cdk5r2.S, cdon.L, cdon.S, celsr1.S, celsr2.L, celsr3.S, cemip.L, cemip.S, cemip2.L, cemip2.S, cftr.S, chp1.L, chp1.S, chrm1.L, chrm1.S, chrm2.L, chrm2.S, chrm3.L, chrm4.L, chrm4.S, chrm5.L, chrm5.S, chrna1.2.L,
chrna1.L, chrna1.S, chrnb1.L, chrnd.L, chrne.L, chrng.L, ckap4.L, ckap4.S, clcn3.L, clcn3.S, clcn5.L, cldn1.L, cldn1.S, cldn10.L, cldn11.L, cldn11.S, cldn14.L, cldn14.S, cldn15.2.L, cldn15.L, cldn16.S, cldn17.3.L, cldn17.3.S, cldn17.L, cldn17.S,
cldn18.L, cldn18.S, cldn19.L, cldn19.S, cldn2.L, cldn22.L, cldn22.S, cldn3.L, cldn34.S, cldn4.L, cldn4.S, cldn5.L, cldn5.S, cldn6.2.L, cldn6.2.S, cldn6.L, cldn6.S, cldn7.L, cldn8.L, cldn8.S, clic1.L, clic1.S, clic4.L, clic4.S, clic5.L,
clic5.S, clic6.L, clns1a.L, clns1a.S, cltrn.L, cmklr2.L, cmklr2.S, cnnm1.L, cnnm2.L, cnnm2.S, cnnm4.L, cnr1.L, cnr1.S, cnr2.L, cnr2.S, cntfr.L, cntn1.L, cntn1.S, cntn4.L, cntn4.S, col18a1.L, col18a1.S, corin.L, corin.S, cpne1.L,
cpne1.S, cpne2.S, cpne3.L, cpne3.S, cpne7.S, cpo.3.L, cpo.L, cptp.L, cpz.S, crcp.S, crhr1.2.L, crhr1.S, crhr2.L, crhr2.S, crk.L, crk.S, csf3r.L, ctnna1.L, ctnna1.S, ctnna2.L, ctnna2.S, ctnnb1.L, ctnnd1.L, cttn.L, cttn.S,
cxadr.S, cxcr1.L, cxcr1.S, cxcr5.L, cyba.L, cyba.S, cybb.L, cybrd1.L, cyld.L, cysltr1.L, cyth1.S, cyth2.L, dag1.L, dag1.S, daglb.L, daglb.S, dbnl.L, dbnl.S, dchs1.S, dcun1d3.S, ddr1.L, ddr1.S, ddr2.L, ddr2.S, ddr2l.S,
ddx3x.S, dgkd.L, dgkd.S, dgkk.L, dgkq.S, dgkz.S, dhh.L, dhh.S, dio1.L, dio3.L, diras1.S, diras2.L, diras2.S, diras3.L, diras3.S, dlg1.L, dlg1.S, dmd.1.L, dmd.1.S, dnajc5.S, dner.L, dner.S, dnm1.S, dock4.L, dock4.S,
dpp10.L, dpp10.S, dpp6.L, drd1.L, drd1.S, drd1c.L, drd1c.S, drd2.L, drd2.S, drd4.S, drd5.L, drd5.S, drp2.L, dsc3.L, dsc3.S, dscaml1.L, dscaml1.S, dsg2.L, dsg2.S, dsp.L, dst.L, dstyk.S, dtna.L, dtna.S, dtnb.L,
ece1.L, eda.L, eda.S, ednra.L, ednra.S, ednrb.L, ednrb.S, ednrb2.L, ednrb2.S, efna3.L, efna4.L, efna5.L, efna5.S, efnb2.L, efnb2.S, efnb3.L, efnb3.S, egfr.L, egfr.S, ehd2.L, ehd2.S, ehd3.L, ehd3.S, ehd4.L, ehd4.S,
elapor1.L, elapor1.S, elapor2.S, enox1.L, enox1.S, enpep.L, enpep.S, enpp3.L, enpp4.L, epb41l4b.S, epb41l5.L, epb41l5.S, epha2.L, epha2.S, epha3.L, epha3.S, epha7.L, epha7.S, ephb1.L, ephb3.L, ephb3.S, ephb4.L, ephb4.S, epm2a.L, eps15l1.L,
eps15l1.S, erbb4.L, erbb4.S, ereg.L, ereg.S, errfi1.L, esyt1.S, esyt2.L, esyt2.S, esyt3.L, esyt3.S, evc.L, exoc6.L, exoc6b.S, ezr.L, f11r.L, f11r.S, f2r.S, f2rl1.L, f2rl1.S, f2rl2.L, f2rl2.S, f2rl3.L, faim2.L, faim2.S,
fam107a.S, fam168b.S, farp1.S, fas.L, faslg.L, faslg.S, fat2.L, fat2.S, fat3.L, fat3.S, fat4.L, fat4.S, fchsd2.L, fcrg.L, fcrg.S, ffar2.L, fgfr1.L, fgfr2.L, fgfr2.S, fgfr3.L, fgfr3.S, fgfr4.L, fgfr4.S, fgr.L, fgr.S,
flrt1.L, flrt1.S, flrt3.L, flt1.L, flt1.S, flt4.L, flt4.S, flvcr1.L, flvcr1.S, flvcr2.L, fmr1.L, fmr1.S, fnbp1.L, fnbp1l.L, fnbp1l.S, frmd6.L, frmd6.S, frs2.L, frs2.S, frzb.L, frzb.S, frzb2.L, frzb2.S, fshr.L, fshr.S,
furin.L, furin.S, fxyd1.L, fxyd1.S, fxyd6.L, fxyd6.S, fzd1.L, fzd1.S, fzd10.L, fzd10.S, fzd2.L, fzd2.S, fzd3.L, fzd5.L, fzd5.S, fzd6.L, fzd6.S, fzd7.S, fzd8.L, fzd8.S, fzd9.L, fzd9.S, galr1.L, galr1.S, gap43.L,
gap43.S, gas1.L, gas1.S, gcgr.L, gdf5.L, gdf5.S, gfra1.L, gfra1.S, gfra3.L, gfra3.S, gfra4.S, ghsr.L, ghsr.S, gipr.L, gja1.S, gja10.L, gja3.L, gja3.S, gja4.2.S, gja4.L, gja4.S, gja5.L, gja5.S, gja7.S, gja8.L,
gja8.S, gja9.L, gja9.S, gjb1.L, gjb2.L, gjb2.S, gjb3.L, gjb3.S, gjb3l.L, gjb3l.S, gjb5.L, gjb5.S, gjb7.L, gjb7.S, gjc1.L, gjc2.L, gjc2.S, gjd3.L, gjd4.L, gje1.L, glp2r.L, glra2.L, glra2.S, glra3.L, glra3.S,
gltpd2.L, gltpd2.S, gna11.L, gna11.S, gna14.L, gna14.S, gnai1.L, gnai1.S, gnai2.L, gnai2.S, gnao1.L, gnao1.S, gnaq.L, gnaq.S, gnas.L, gnas.S, gng10.L, gng10.S, gng12.L, gng12.S, gng2.L, gng3.S, gng4.S, gng5.L, gng5.S,
gng7.L, gng7.S, gng8.L, gngt1.L, gngt1.S, gngt2l.L, gngt2l.S, gnrhr.L, gopc.L, gopc.S, gpa33.L, gpa33.S, gpam.L, gpam.S, gpbar1.L, gpbar1.S, gpc1.L, gpc1.S, gpc3.L, gpc3.S, gpc4.L, gpc4.S, gpc5.L, gpc5.S, gpc6.S,
gper1.L, gper1.S, gphn.L, gphn.S, gpr101.L, gpr101.S, gpr12.L, gpr12.S, gpr12l.L, gpr132.L, gpr132.S, gpr135.L, gpr139.S, gpr142.S, gpr146.S, gpr149.L, gpr149.S, gpr151.L, gpr151b.L, gpr151b.S, gpr171.L, gpr171.S, gpr173.S, gpr174.L, gpr174.S,
gpr176.L, gpr19.L, gpr19.S, gpr20.L, gpr20.S, gpr21.L, gpr21.S, gpr22.L, gpr22.S, gpr22l.L, gpr22l.S, gpr26.L, gpr26.S, gpr27.L, gpr27.S, gpr34.L, gpr35.L, gpr35.S, gpr37.L, gpr37.S, gpr37l1.S, gpr4.L, gpr4.S, gpr45.L, gpr45.S,
gpr4l.2.S, gpr4l.L, gpr50.L, gpr50.S, gpr52.L, gpr52.S, gpr6.L, gpr6.S, gpr61.S, gpr63.L, gpr63.S, gpr65.L, gpr65.S, gpr68.L, gpr68.S, gpr75.L, gpr75.S, gpr78.L, gpr78.S, gpr83.2.L, gpr83.2.S, gpr83.L, gpr84.L, gpr84.S, gpr85.L,
gpr85.S, gpr87.S, gprc6a.L, gpsm1.L, gpsm1.S, gpsm2.L, gpsm2.S, grik5l.L, grin1.S, grk5.S, grm2.S, grm3.L, grm3.S, grm5.S, grm8.L, grpr.L, gsg1.L, gsk3b.L, gsk3b.S, gucy2c.L, has2.L, has3.S, hbegf.L, hbegf.S, hcrtr2.L,
hcrtr2.S, hcst.S, heg1.L, heg1.S, hhip.L, hhip.S, hjv.L, hjv.S, hras.L, hrh1.L, hrh1.S, hrh3.L, hrh3.S, hrh4.f3.L, hrh4.f6.L, hrh4.f7.L, hrh4.g1.L, htr1a.S, htr1b.L, htr1b.S, htr1d.S, htr1e.L, htr1e.S, htr1f.L, htr1f.S,
htr2a.L, htr2a.S, htr2b.L, htr2c.L, htr2c.S, htr5a.L, htr5a.S, htr6.L, htr7.L, htr7l.L, htra1.S, hvcn1.S, hwa.L, hyal2.L, hyal2.S, hycc1.L, hycc1.S, hycc2.L, hycc2.S, icoslg.S, ide.L, ide.S, ifngr1.S, igdcc4.L, igdcc4.S,
igf1r.L, igsf9b.S, ihh.L, ihh.S, il17rc.L, il17re.L, il17re.S, il6st.L, il6st.S, ildr1.L, ilk.S, immp2l.L, inpp4a.L, inpp4a.S, inpp5d.L, insrr.L, insrr.S, intu.S, iqgap1.L, iqgap1.S, irs1.S, itga2.L, itga9.L, itgav.L, itgb1.L,
itgb1.S, itgb1bp1.S, itgb2.L, itgb3.L, itgb4.L, itgb4.S, itgb5.L, itgb5.S, itgb6.L, itgb7.L, itgb8.L, itm2a.L, itm2a.S, itm2b.L, itprip.L, itprip.S, itsn1.L, jag1.L, jag1.S, jam2.L, jam2.S, jam3.L, jam3.S, josd1.L, josd1.S,
jph1.L, jph1.S, jph2.L, jph2.S, jph3.L, jph4.L, jph4.S, kars1.L, kars1.S, kcna1.L, kcna1.S, kcna2.S, kcna3.L, kcna3.S, kcna4.S, kcna5.L, kcnab1.L, kcnab1.S, kcnab2.L, kcnab2.S, kcnb2.S, kcnc1.S, kcnc2.S, kcnd3.L, kcne2.L,
kcnf1.L, kcnf1.S, kcng2.L, kcng2.S, kcng3.L, kcng3.S, kcng4.L, kcng4.S, kcnh3.L, kcnh6.S, kcnip1.L, kcnip2.L, kcnip3.L, kcnip4.L, kcnj1.L, kcnj1.S, kcnj10.L, kcnj10.S, kcnj13.S, kcnj15.L, kcnj15.S, kcnj2.L, kcnj2.S, kcnk1.L, kcnk1.S,
kcnk10.L, kcnk10.S, kcnk13.L, kcnk13.S, kcnk16.L, kcnk2.L, kcnk2.S, kcnk6.L, kcnk6.S, kcnk7.L, kcnk9.L, kcnma1.L, kcnq1.S, kcnq2.L, kcnq4.S, kcns1.L, kcns3.S, kcnv1.L, kcnv2.L, kctd3.L, kctd7.S, kdr.L, kdr.S, kdrl.L, KIAA0319L.L,
KIAA0319L.S, kirrel1.L, kirrel2.L, kiss1r.L, kit.L, kit.S, kitlg.L, kitlg.S, kl.L, kl.S, kras.L, kras.S, krasl.L, krasl.S, kremen1.L, kremen1.S, kremen2.S, l1cam.S, lamp1.L, lamp1.S, lamp2.L, lamp2.S, lamp5.S, lancl1.L, lancl2.L,
lancl2.S, laptm4b.L, laptm4b.S, lck.L, lck.S, ldlr.L, ldlrad3.L, lgr4.L, lgr5.S, lhcgr.L, lhcgr.S, lifr.L, lifr.S, lims1.L, lims1.S, lin7b.L, lin7c.2.L, lin7c.L, lipe.L, lipe.S, lipi.L, lipi.S, lmbr1l.S, lmbrd2.L, lnpep.L,
LOC108705066, lpar2.L, lpar2.S, lpar3.L, lpar3.S, lpar5.L, lpar5.S, lpl.L, lpl.S, lrfn2.L, lrfn3.L, lrfn3.S, lrig3.S, lrp1.L, lrp1.S, lrp4.L, lrp4.S, lrp5.L, lrp6.L, lrp8.L, lrp8.S, lrrc38.L, lrrc39.L, lrrc52.L, lrrc52.S,
lrrc8a.L, lrrc8a.S, lrrc8b.L, lrrc8b.S, lrrc8c.L, lrrc8d.L, lrrc8d.S, lrrc8e.2.L, lrtm2.S, lsamp.L, ltb4r.S, ltb4r2.S, lvrn.L, ly6g6e.L, lyn.L, lyn.S, lypd2.L, lypd6.L, lypd6.S, lypd6b.L, lypd6b.S, lypla1.L, lypla1.S, lysmd3.L, lyve1.L,
macf1.S, madd.L, madd.S, maea.S, magi2.S, magt1.L, magt1.S, map3k7.L, map3k7.S, mapkap1.L, mapkap1.S, marcksl1.L, mark2.S, mark3.L, mark3.S, marveld2.L, mc1r.S, mc2r.L, mc3r.L, mc3r.S, mc4r.L, mc4r.S, mc5r.L, mc5r.S, mchr1.2.L,
mchr2.L, mchr2.S, mcoln1.L, mcoln3.L, mcoln3.S, mdfic.S, mdga1.S, melk.L, mep1a.L, mertk.L, mfap3.S, mfrp.L, mfsd2a.L, mfsd2a.S, mfsd2b.L, MGC147475.L, MGC147475.S, MGC69466.L, mhc1-uba1.L, mhc1-uba10.L, mhc1-uba13.5.L, mhc1-uba6.2.L, mhc1-uba6.3.L, mhc1-uba6.L, mhc1-uda.L,
mhc1a.S, micall1.L, micall1.S, micall2.L, micall2.S, mien1.S, minpp1.L, minpp1.S, mip.L, mip.S, mlnr.L, mmp17.L, mmp17.S, mpz.S, mpzl1.S, mpzl2.L, mr1l.L, mrap2.L, mrap2.S, mras.L, mras.S, msn.L, msn.S, mtm1.L, mtm1.S,
mtnr1a.S, mtnr1al.L, mtnr1b.S, mtor.L, musk.S, mxra8.L, mxra8.S, mymk.S, myo1c.S, myof.L, naalad2.L, nalcn.S, ncam1.L, ncam1.S, nceh1.L, nceh1.S, nckap1.L, ncmap.L, ncmap.S, ncs1.L, ncstn.L, ncstn.S, necap1.L, necap1.S, nectin1.L,
nectin1.S, nectin1l1.L, nectin1l1.S, nectin1l2.3.L, nectin1l2.S, nectin3.L, nectin4.S, nedd4.L, nedd4.S, negr1.L, negr1.S, neu1.L, neurl1.L, neurl1.S, nf1.L, nf1.S, nf2.L, nf2.S, nfasc.S, ngfr.L, ngfr.S, nherf4.L, nherf4.S, nkain1.L, nkain3.S,
nkain4.L, nkain4.S, nkd1.L, nlgn2.L, nlgn2.S, nlgn3.L, nlgn3.S, nlgn4x.L, nlgn4x.S, nlrc3.L, nmur1.L, nmur1.S, nmur2.L, nmur2.S, nod1.S, nod2.L, nos3.L, nostrin.L, notch1.L, notch1.S, notch2.L, notch2.S, notch3.L, nox1.L, npbwr1.L,
npffr1.S, npffr2.L, npffr2.S, nphs2.L, npr2.L, npsr1.L, nptn.L, nptn.S, npy2r.L, npy2r.S, npy4r.L, npy4r.S, npy5r.L, npy5r.S, nradd.L, nradd.S, nras.L, nrcam.L, nrcam.S, nrg1.L, nrg4.L, nrn1.L, nrn1.S, nrp1.L, ntm.L,
ntn4.L, ntn4.S, ntng2.S, ntrk1.L, ntrk2.L, ntrk2.S, ntrk3.L, ntsr1.S, ocel1.2.L, ocel1.2.S, ocln.L, ocln.S, opn5.L, opn5.S, oprd1.L, oprd1.S, oprl1.L, oprl1.S, oprm1.L, oprm1.S, or11l1.18.L, or11l1.L, or1s1.L, or30a1f.L, or51ao2.L,
or51ao2.S, or51g2.L, or52l1.L, or56a1.L, or5f1l2.2.L, or6s1.S, orai1.L, osbpl3.L, osbpl3.S, osbpl6.L, osbpl6.S, osmr.S, otop1.2.L, otop1.S, otop2.S, otop3.L, oxtr.L, oxtr.S, p2rx1.L, p2rx2.L, p2rx4.L, p2rx5.L, p2rx5.S, p2rx7.L, p2ry1.L,
p2ry1.S, p2ry11.S, p2ry12.L, p2ry12.S, p2ry13.L, p2ry14.L, p2ry14.S, p2ry2.L, p2ry2.S, p2ry4.L, p2ry6.L, p2ry6.S, p2ry8.L, p2ry8.S, p4hb.L, p4hb.S, pacsin1.S, pacsin2.S, pacsin3.L, pacsin3.S, pag1.L, pag1.S, pak1.S, palm.L, palm.S,
palm2akap2.L, palm2akap2.S, palm3.L, pals1.L, panx1.L, panx2.L, panx2.S, pard3.L, pard3.S, pard6b.L, pard6g.L, pard6g.S, park7.L, park7.S, parvg.S, pcdh1.S, pcdh10.L, pcdh10.S, pcdh11x.L, pcdh11x.S, pcdh12.L, pcdh12.S, pcdh17.L, pcdh18.L, pcdh18.S,
pcdh19.L, pcdh19.S, pcdh20.L, pcdh20.S, pcdh7.L, pcdh8.2.L, pcdh8.2.S, pcdh8.L, pcdh8.S, pcdh8l.S, pcdh9.L, pcdha13.L, pcdha13.S, pcdhac2.L, pcdhac2.S, pcdhga3.L, pcdhgc4.L, pcdhgc4.S, pdcd10.L, pdcd10.S, pdcd1l2l.L, pdcd1lg1.L, pdcd1lg2.L, pdgfra.L, pdgfra.S,
pdgfrb.S, pgap6.L, pgap6.S, phka1.L, phka2.L, phka2.S, phkb.S, pi4k2b.S, pi4ka.L, pi4ka.S, picalm.L, picalm.S, piezo1.L, piezo1.S, piezo2.L, piezo2.S, pigr.L, pik3ap1.L, pik3c2a.L, pik3c2a.S, pik3cg.S, pik3r5.L, pik3r5.S, pip4k2a.L, pip4k2a.S,
pkd1.L, pkd2.L, pkhd1l1.L, pkp1.L, pkp1.S, plcb4.L, plcb4.S, plce1.L, plch1.L, plch2.S, plekha1.L, plekha1.S, plekha2.L, plekhm3.L, plgrkt.L, plpp2.L, plpp5.L, plppr1.L, plppr1.S, plppr2.L, plppr4.L, plppr4.S, plxna1.L, plxna1.S, plxna2.L,
plxna2.S, plxna3.L, plxna4.L, plxna4.S, plxnb1.L, plxnb1.S, plxnb2.L, plxnb2.S, plxnb3.S, plxnd1.L, plxnd1.S, pmp22.L, pmp22.S, podxl2.S, ppip5k1.L, ppip5k1.S, ppl.L, ppl.S, ppp1r16a.L, ppp1r16b.L, ppp5c.L, ppp5c.S, pram1.S, prex1.L, prickle1.L,
prickle1.S, prickle2.L, prickle2.S, prickle3.L, prkaca.L, prkaca.S, prkar1a.L, prkar1a.S, prkar1b.L, prkar1b.S, prkar2a.L, prkar2a.S, prkar2b.L, prkar2b.S, prkcd.L, prkcd.S, prkcg.L, prkcg.S, prnp.L, prnp.S, prokr1.L, prokr1.S, pstpip1.L, pstpip1.S, ptafr.L,
ptafr.S, ptger2.L, ptger2.S, ptger3.L, ptger3.S, ptger4.L, ptger4.S, ptgfr.S, ptgir.L, ptgir.S, pth1r.L, pth1r.S, pth2r.S, ptk2.L, ptk2.S, ptk2b.L, ptk2b.S, ptk7.L, ptk7.S, ptp4a1.L, ptp4a1.S, ptp4a2.L, ptp4a2.S, ptp4a3.L, ptp4a3.S,
ptpn4.L, ptpn4.S, ptpra.S, ptprc.L, ptprc.S, ptprd.L, ptprd.S, ptpre.L, ptpre.S, ptprs.S, ptprz1.L, ptprz1.S, pxk.S, qrfpr.L, qrfpr.S, rab11fip1.L, rab11fip1.S, rab11fip2.L, rab11fip2.S, rab13.L, rab15.L, rab15.S, rab19.L, rab23.S, rab35l.L,
rab35l.S, rab39b.L, rab39b.S, rab3a.L, rab3a.S, rab3b.L, rab3b.S, rab3c.L, rab3c.S, rab3d.L, rab3d.S, rab4b.L, rab4b.S, rab5a.L, rab5a.S, rab5b.L, rab5b.S, rab5c.L, rab9a.L, rab9a.S, rab9b.L, rab9b.S, racgap1.L, racgap1.S, rala.L,
ralb.L, ralb.S, ralbp1.L, ralbp1.S, ralgps1.L, ralgps1.S, ralgps2.L, ralgps2.S, ramp1.L, ramp1.S, ramp3.L, ranbp9.L, ranbp9.S, rap1b.L, rapgef2.L, rapgef2.S, rapgef6.S, raph1.S, ras-dva1.L, ras-dva1.S, ras-dva2.L, rasd1.L, rasd1.S, rasd2.L, rasd2.S,
rasgrp1.L, rasgrp1.S, rasgrp2.L, rasgrp2.S, rasl10b.L, rasl10b.S, rcc2.L, rdx.S, rell1.L, rell1.S, rell2.L, relt.L, relt.S, ret.S, rffl.L, rffl.S, rftn1.L, rftn1.S, rgma.L, rgma.S, rgmb.S, rgs1.L, rgs1.S, rgs2.L, rgs2.S,
rgs6.L, rgs6.S, rgs7bp.S, rgs8.S, rhag.S, rhbg.L, rhbg.S, rhcg.L, rhcg.S, rhd.S, rhoa.2.S, rhoa.L, rhoa.S, rhob.L, rhob.S, rhoc.L, rhoc.S, rhof.L, rhof.S, rhoh.L, rhoh.S, rhoj.L, rhoj.S, rhoq.L, rhoq.S,
rhou.L, rhou.S, rhov.L, ripk2.L, ripk2.S, rit1.L, rnd1.L, rnd1.S, rnf34.L, rnf34.S, rnf43.L, rnf43.S, rock1.L, rock1.S, rock2.L, rock2.S, ror1.L, ror1.S, ror2.L, ror2.S, rp2.L, rpe65.L, rpe65.S, rpsa.L, rpsa.S,
rras2.S, rtn2.L, rxfp1.L, rxfp1.S, s1pr1.L, s1pr1.S, s1pr2.L, s1pr2.S, s1pr3.L, s1pr3.S, s1pr5.L, s1pr5.S, scara5.S, scarb1.L, scarb1.S, scn1a.S, scn1b.L, scn1b.S, scn3b.L, scn3b.S, scn5a.L, scn5a.S, scnn1a.S, scnn1d.L, scrt2.L,
sctr.L, sdcbp.L, sdcbp.S, selenok.S, sema4a.S, sema6a.L, sema6a.S, sema6b.L, sema6b.S, sephs1.S, serinc5.L, sez6l2.S, sfrp1.L, sfrp1.S, sfrp2.L, sfrp2.S, sfrp5.L, sfrp5.S, sfrpx.L, sfrpx.S, sgcb.L, sgcb.S, sgcd.L, sgcg.L, sgcg.S,
sgcz.L, sgcz.S, sh3bgrl.L, sh3bgrl.S, shh.L, shh.S, shkbp1.L, si.L, skap1.S, slc10a4.L, slc10a4.S, slc10a7.L, slc10a7.S, slc12a1.L, slc12a2.L, slc12a2.S, slc12a3l.S, slc12a4.L, slc12a4.S, slc12a5.L, slc12a5.S, slc12a6.S, slc12a9.L, slc15a2.L, slc16a14.L,
slc16a14.S, slc16a3.L, slc16a3.S, slc16a9.S, slc17a6.S, slc17a7.L, slc17a7.S, slc17a8.L, slc17a8.S, slc19a1.L, slc19a2.S, slc19a3.2.L, slc1a3.L, slc1a3.S, slc1a5.L, slc1a5.S, slc22a6.S, slc22a8.S, slc23a2.L, slc23a2.S, slc24a3.S, slc24a4.L, slc24a4.S, slc27a2.L, slc27a2.S,
slc27a6.L, slc28a1.L, slc28a3.L, slc2a1.L, slc2a12.L, slc2a13.L, slc2a13.S, slc2a3.L, slc2a4.L, slc2a7.L, slc30a3.L, slc30a8.L, slc30a8.S, slc35g1.L, slc38a2.L, slc38a2.S, slc39a11.L, slc39a6.S, slc41a2.L, slc41a2.S, slc43a1.L, slc43a2.L, slc43a2.S, slc44a1.S, slc44a2.S,
slc44a3.L, slc44a4.L, slc44a5.S, slc46a1.L, slc4a2.S, slc4a3.L, slc4a7.L, slc4a7.S, slc4a8.S, slc4a9.L, slc50a1.L, slc52a1.L, slc5a1.2.L, slc5a2.L, slc5a5.L, slc5a6.L, slc61a1.S, slc6a1.S, slc6a12.L, slc6a15.L, slc6a15.S, slc6a17.S, slc6a1l.S, slc6a2.S, slc6a20.L,
slc6a3.S, slc6a4.L, slc6a4.S, slc6a6.L, slc6a6.S, slc6a9.S, slc75a1.L, slc75a1.S, slc7a1.L, slc7a1.S, slc7a10.L, slc7a11.L, slc7a11.S, slc7a13.S, slc7a2.2.L, slc7a2.L, slc7a2.S, slc7a3.L, slc7a5.L, slc7a5.S, slc7a6.L, slc7a7.L, slc7a7.S, slc7a8.L, slc8a1.L,
slc8a1.S, slc8a2.L, slc8a2.S, slc8a3.L, slc8a3.S, slc9a1.L, slc9a1.S, slc9a4.L, slc9a4.S, slc9a5.L, slc9a6.L, slc9a7.L, slc9a7.S, slc9a9.L, slc9b2.L, slc9b2.S, slco1a2.L, slco1b3.L, slco1b3.S, slco2a1.L, slco2a1.S, slco2b1.L, slco2b1.S, slco3a1.L, slco3a1.S,
slco4a1.L, slco4c1.L, slco5a1.L, slco5a1.S, smagp.L, smagp.S, smo.L, smo.S, smpd3.L, smpd3.S, smurf1.L, smurf1.S, smurf2.L, smurf2.S, snap25.L, snap25.S, snap91.L, snap91.S, sned1.L, socs7.L, socs7.S, sorl1.L, sort1.S, spam1.L, spire1.L,
spire1.S, spire2.L, spire2.S, sppl2b.S, spred1.L, spred2.L, spred2.S, spred3.L, spred3.S, sptbn1.L, src.L, src.S, sspn.S, sstr1.L, sstr1.S, sstr2.L, sstr2.S, sstr3.L, sstr3.S, sstr4.L, sstr4.S, sstr5.L, sstr5.S, stk10.L, stom.L,
stom.S, stoml1.L, stoml3.L, stra6.L, stra6.S, stx19.L, stx1a.L, stx3.L, stxbp5.L, stxbp5.S, stxbp5l.L, stxbp5l.S, sumo1.L, sumo1.S, swap70.L, swap70.S, syk.L, syk.S, syndig1.L, syndig1.S, sytl1.L, sytl1.S, sytl2.L, sytl2.S, szl.L,
szl.S, tacr1.L, tacr1.S, tacr3.L, tacr3.S, tamalin.L, tamalin.S, taok3.L, taok3.S, tax1bp3.S, tbc1d10a.L, tbc1d10a.S, tbc1d24.L, tbxa2r.L, tbxa2r.S, tecta.L, tecta.S, tectb.L, tectb.S, tek.L, tek.S, tfrc.L, tfrc.S, tgfbr1.S, tgfbr2.L,
tgfbr2.S, tgfbr3.L, tgfbr3.S, tgm2.L, tgm2.S, them4.L, thsd7a.S, thsd7b.L, thy1.L, tie1.L, tjp3.L, tjp3.S, tlr3.L, tmc1.L, tmc2.L, tmc4.L, tmc5.L, tmc6.L, tmc7.S, tmeff1.S, tmem106b.L, tmem106b.S, tmem147.L, tmem150a.S, tmem204.L,
tmem204.S, tmem266.L, tmem59.L, tmem59.S, tmem98.L, tmem98.S, tnfaip8l3.S, tnfrsf12a.L, tnfrsf12a.S, tnfsf10.L, tnfsf10.S, tnfsf10l.L, tnfsf11.S, tnk2.L, tnk2.S, trabd2b.L, trabd2b.S, traf4.L, trhr.L, trhr.S, trhr2.L, trpc1.S, trpc4.L, trpc5.L, trpc5.S,
trpm6.L, trpm7.S, trpv1.L, trpv2.L, trpv2.S, trpv4.L, trpv4.S, trpv4l.2.L, trpv5.L, trpv6.L, tspan12.L, tspan12.S, tspan14.L, tspan14.S, tspan15.L, tspan15.S, tspan17.L, tspan17.S, tspan33.L, tspan33.S, tspan5.L, tspan5.S, tspan8.L, ttc7a.S, ttc7b.L,
ttc7b.S, ttyh3.L, tyro3.L, tyrobp.L, tyrobp.S, ubac2.S, ubl3.L, unc5b.L, unc5b.S, unc5c.L, unc5c.S, usp8.L, usp8.S, utrn.L, uts2r.L, uts2r.S, uts2rl.L, uts2rl.S, vamp2.L, vangl1.L, vangl1.S, vapa.L, vasp.L, vdac1.L, vdac1.S,
vezt.L, vezt.S, vhl.L, vipr1.L, vipr1.S, vldlr.L, vldlr.S, vmp1.L, vn2r1.S, vsig1.L, washc2c.L, wwp1.L, wwp1.S, XB5765047.L, XB5805949.L, XB5805949.S, XB5844514.L, XB5844514.S, XB5876791.S, XB5922676.S, XB5932841.L, XB5932841.S, XB5946328.L, XB964897.L, XB996286.L,
xcr1.L, xk.L, xkr4.L, xkr4.S, xkr5.L, xkr6.S, xkr7.S, xkr8.S, xkr9.L, xkr9.S, xpnpep2.L, xv2r1.L, yap1.L, yap1.S, yes1.L, yipf3.L, yipf3.S, yrdc.L, yrdc.S, zap70.L, zap70.S, zdhhc4.L, zdhhc5.L, zng1a.L, zng1a.S,
znrf3.L, zp2.L, zp3.L, zp3.S, zp4.L, zp4.S

Genes annotated directly: located in, ISS (21):
ykt6.L, ankh.S, usp12.S, miga1.L, miga2.L, rho.2.L, actg1.S, sephs1.L, popdc1.L, fgf13.L, cavin4.S, ric8a.S, actb.L, usp12.L, flcn.S, akt2.S, scnn1g.L, cd81.L, akt2.L, stat3.L, popdc1.S

Genes annotated directly: located in, ISS; IEA (73):
tmem150a.L, f2r.L, cdc42se2l.S, scamp5.2.L, znrf3.S, tmem150b.L, efr3a.L, lgr4.S, pacc1.L, pi4k2b.L, grik2.S, pi4k2a.L, ttyh1.S, tmem120a.L, orai1.S, itga5.L, crhr1.2.S, has2.S, slc39a9.L, opn4b.L, slc44a2.L, vcl.S, gpr146.L, cdc42se2.L, cdk14.L,
agtr1.L, plp1.S, agtr1.S, tmem147.S, vangl2.S, plp1.L, gja1.L, psen1.L, slc16a12.S, frmd8.L, stk10.S, lrrc8e.L, fam171a1.L, adi1.L, scnn1a.L, ttyh2.S, cdc42se2.S, cftr.L, tesc.L, adcy9.L, cxcr4.S, raf1.S, slc20a2.L, kcna2.L, slc39a9.S,
lgr5.L, pard6b.S, wdr1.S, dcun1d3.L, scamp5.2.S, slc6a5.S, kcnq1.L, slc44a1.L, gnai3.S, lpar1.S, rp2.S, scnn1b.L, enpp6.L, lpar1.L, lmbr1l.L, atp1a1.L, tmem150b.S, flrt3.S, xpr1.L, ttyh3.S, amer2.S, ttyh1.L, catip.L

Genes annotated directly: located in, IEA; ISS (9):
- ephb1.S (EPH receptor B1 S homeolog)
- lmbrd1.L (LMBR1 domain containing 1 L homeolog)
- epha4.S (EPH receptor A4 S homeolog)
- cdh2.L (cadherin 2 L homeolog)
- hvcn1.L (hydrogen voltage gated channel 1 L homeolog)
- apcdd1.L (adenomatosis polyposis coli down-regulated 1 L homeolog)
- slc6a9.L (solute carrier family 6 member 9 L homeolog)
- htr1a.L (5-hydroxytryptamine (serotonin) receptor 1A, G protein-coupled L homeolog)
- epha4.L (EPH receptor A4 L homeolog)

GO term: plasma membrane
The membrane surrounding a cell that separates the cell from its external environment. It consists of a phospholipid bilayer and associated proteins.
Identifier: GO:0005886
Synonyms: cell membrane; cellular membrane; cytoplasmic membrane; plasmalemma
Parent terms: is a membrane; part of cell periphery
Child terms with annotated genes: cornified envelope (4); phagocytic cup (3); external side of plasma membrane (1); cytoplasmic side of plasma membrane (31); lateral plasma membrane (8); extrinsic component of plasma membrane (24); leading edge membrane (43); growth cone membrane (5); sarcolemma (59); plasma membrane region (478); plasma membrane protein complex (219)
